Organism: Homo sapiens
Source: Harmonizome dataset DisGeNET Gene-Disease Associations
Set type: disease
Association: gene-disease associations curated from genetic association studies
Measurement: genetic association by data aggregation from genome-wide association and other genetic association studies

Genes (11):
BMPER, GDF3, MAFB, FLNA, GDF6, FGD1, COL25A1, MEOX1, VANGL1, FUZ, CHN1

Set: Abnormal Vertebral Segmentation And Fusion
Link: https://www.disgenet.org/browser/0/1/0/C4025167
